Organism: Saccharomyces cerevisiae S288C
Source: Saccharomyces Genome Database phenotype annotations

Genes whose perturbation gives this phenotype (66):
- APQ12 (Apq12p): null, systematic mutation set, defect in ER-phagy after rapamycin-induced starvation based on vacuolar transport and degradation of PMID:32690699
- ATG1 (serine/threonine protein kinase ATG1): null, systematic mutation set, defect in ER-phagy after rapamycin-induced starvation based on vacuolar transport and degradation of PMID:32690699
- ATG10 (E2-like conjugating enzyme): null, systematic mutation set, defect in ER-phagy after rapamycin-induced starvation based on vacuolar transport and degradation of PMID:32690699
- ATG11 (autophagy protein ATG11): null, systematic mutation set, specific defect in ER-phagy after rapamycin-induced starvation based on vacuolar transport and degra PMID:32690699
- ATG12 (Atg12p): null, systematic mutation set, defect in ER-phagy after rapamycin-induced starvation based on vacuolar transport and degradation of PMID:32690699
- ATG13 (serine/threonine protein kinase regulatory subunit ATG13): null, systematic mutation set, defect in ER-phagy after rapamycin-induced starvation based on vacuolar transport and degradation of PMID:32690699
- ATG14 (Atg14p): null, systematic mutation set, defect in ER-phagy after rapamycin-induced starvation based on vacuolar transport and degradation of PMID:32690699
- ATG15 (triglyceride lipase ATG15): null, systematic mutation set, defect in ER-phagy after rapamycin-induced starvation based on vacuolar transport and degradation of PMID:32690699
- ATG16 (Atg16p): null, classical genetics, ATG gene involved in ER-phagy after rapamycin-induced starvation based on vacuolar transport and cle PMID:32690699
- ATG17 (protein kinase regulatory subunit ATG17): null, systematic mutation set, defect in ER-phagy after rapamycin-induced starvation based on vacuolar transport and degradation of PMID:32690699
- ATG18 (phosphoinositide binding protein ATG18): null, systematic mutation set, defect in ER-phagy after rapamycin-induced starvation based on vacuolar transport and degradation of PMID:32690699
- ATG2 (Atg2p): null, classical genetics, ATG gene involved in ER-phagy after rapamycin-induced starvation based on vacuolar transport and cle PMID:32690699
- ATG29 (Atg29p): null, classical genetics, ATG gene involved in ER-phagy after rapamycin-induced starvation based on vacuolar transport and cle PMID:32690699
- ATG3 (Atg3p): null, systematic mutation set, defect in ER-phagy after rapamycin-induced starvation based on vacuolar transport and degradation of PMID:32690699
- ATG31 (Atg31p): null, classical genetics, ATG gene involved in ER-phagy after rapamycin-induced starvation based on vacuolar transport and cle PMID:32690699
- ATG39 (Atg39p): null, classical genetics, nitrogen starvation mimicked by rapamycin treatment, mutant exhibits a strong defect in degradation of perinuclear ER PMID:26040717
- ATG4 (cysteine protease ATG4): null, systematic mutation set, defect in ER-phagy after rapamycin-induced starvation based on vacuolar transport and degradation of PMID:32690699
- ATG40 (Atg40p): null, classical genetics, nitrogen starvation mimicked by rapamycin treatment, mutant exhibits a strong defect in degradation of cortical and cytoplasmic ER PMID:26040717; null, systematic mutation set, specific defect in ER-phagy after rapamycin-induced starvation based on vacuolar transport and degra PMID:32690699
- ATG5 (Atg5p): null, systematic mutation set, defect in ER-phagy after rapamycin-induced starvation based on vacuolar transport and degradation of PMID:32690699
- ATG7 (Atg7p): null, systematic mutation set, defect in ER-phagy after rapamycin-induced starvation based on vacuolar transport and degradation of PMID:32690699
- ATG8 (ubiquitin-like protein ATG8): null, systematic mutation set, defect in ER-phagy after rapamycin-induced starvation based on vacuolar transport and degradation of PMID:32690699
- ATG9 (autophagy protein ATG9): null, systematic mutation set, defect in ER-phagy after rapamycin-induced starvation based on vacuolar transport and degradation of PMID:32690699
- BCH2 (Bch2p): null, systematic mutation set, specific defect in ER-phagy after rapamycin-induced starvation based on vacuolar transport and degra PMID:32690699
- BEM2 (GTPase-activating protein BEM2): null, systematic mutation set, specific defect in ER-phagy after rapamycin-induced starvation based on vacuolar transport and degra PMID:32690699
- CCZ1 (Ccz1p): null, systematic mutation set, defect in ER-phagy after rapamycin-induced starvation based on vacuolar transport and degradation of PMID:32690699
- DID4 (ESCRT-III subunit protein DID4): null, systematic mutation set, defect in ER-phagy after rapamycin-induced starvation based on vacuolar transport and degradation of PMID:32690699
- DOA4 (ubiquitin-specific protease DOA4): null, systematic mutation set, specific defect in ER-phagy after rapamycin-induced starvation based on vacuolar transport and degra PMID:32690699
- EFM4 (Efm4p): null, systematic mutation set, specific defect in ER-phagy after rapamycin-induced starvation based on vacuolar transport and degra PMID:32690699
- END3 (End3p): null, systematic mutation set, specific defect in ER-phagy after rapamycin-induced starvation based on vacuolar transport and degra PMID:32690699
- FMC1 (Fmc1p): null, systematic mutation set, specific defect in ER-phagy after rapamycin-induced starvation based on vacuolar transport and degra PMID:32690699
- FPK1 (serine/threonine protein kinase FPK1): null, systematic mutation set, specific defect in ER-phagy after rapamycin-induced starvation based on vacuolar transport and degra PMID:32690699
- GIC2 (Gic2p): null, systematic mutation set, specific defect in ER-phagy after rapamycin-induced starvation based on vacuolar transport and degra PMID:32690699
- IPK1 (inositol pentakisphosphate 2-kinase): null, systematic mutation set, specific defect in ER-phagy after rapamycin-induced starvation based on vacuolar transport and degra PMID:32690699
- LNP1 (Lnp1p): null, systematic mutation set, specific defect in ER-phagy after rapamycin-induced starvation based on vacuolar transport and degra PMID:32690699
- MFA2 (mating pheromone a): null, systematic mutation set, specific defect in ER-phagy after rapamycin-induced starvation based on vacuolar transport and degra PMID:32690699
- MYO5 (myosin 5): null, classical genetics, specific defect in ER-phagy after rapamycin-induced starvation; based on vacuolar transport and degr PMID:35101986
- NAS2 (Nas2p): null, systematic mutation set, specific defect in ER-phagy after rapamycin-induced starvation based on vacuolar transport and degra PMID:32690699
- PEP4 (proteinase A): null, systematic mutation set, defect in ER-phagy after rapamycin-induced starvation based on vacuolar transport and degradation of PMID:32690699
- PEX34 (Pex34p): null, systematic mutation set, specific defect in ER-phagy after rapamycin-induced starvation based on vacuolar transport and degra PMID:32690699
- PLC1 (phosphatidylinositol phospholipase C): null, systematic mutation set, defect in ER-phagy after rapamycin-induced starvation based on vacuolar transport and degradation of PMID:32690699
- PPZ1 (salt homeostasis regulator): null, systematic mutation set, defect in ER-phagy after rapamycin-induced starvation based on vacuolar transport and degradation of PMID:32690699
- RIM15 (protein kinase RIM15): null, systematic mutation set, defect in ER-phagy after rapamycin-induced starvation based on vacuolar transport and degradation of PMID:32690699
- SEC66 (Sec63 complex subunit SEC66): null, systematic mutation set, specific defect in ER-phagy after rapamycin-induced starvation based on vacuolar transport and degra PMID:32690699
- SFB3 (Sfb3p): null, systematic mutation set, specific defect in ER-phagy after rapamycin-induced starvation based on vacuolar transport and degra PMID:32690699
- SHP1 (protein phosphatase regulator SHP1): null, systematic mutation set, defect in ER-phagy after rapamycin-induced starvation based on vacuolar transport and degradation of PMID:32690699
- SLM4 (Slm4p): null, systematic mutation set, defect in ER-phagy after rapamycin-induced starvation based on vacuolar transport and degradation of PMID:32690699
- SST2 (GTPase-activating protein SST2): null, systematic mutation set, defect in ER-phagy after rapamycin-induced starvation based on vacuolar transport and degradation of PMID:32690699
- STE20 (mitogen-activated protein kinase kinase kinase kinase STE20): null, systematic mutation set, defect in ER-phagy after rapamycin-induced starvation based on vacuolar transport and degradation of PMID:32690699
- SWS2 (mitochondrial 37S ribosomal protein uS13m SWS2): null, systematic mutation set, specific defect in ER-phagy after rapamycin-induced starvation based on vacuolar transport and degra PMID:32690699
- TRS85 (Trs85p): null, systematic mutation set, defect in ER-phagy after rapamycin-induced starvation based on vacuolar transport and degradation of PMID:32690699
- VAC7 (Vac7p): null, systematic mutation set, specific defect in ER-phagy after rapamycin-induced starvation based on vacuolar transport and degra PMID:32690699
- VAM10 (Vam10p): null, systematic mutation set, defect in ER-phagy after rapamycin-induced starvation based on vacuolar transport and degradation of PMID:32690699
- VAM3 (SNAP receptor VAM3): null, systematic mutation set, defect in ER-phagy after rapamycin-induced starvation based on vacuolar transport and degradation of PMID:32690699
- VAM7 (Vam7p): null, systematic mutation set, defect in ER-phagy after rapamycin-induced starvation based on vacuolar transport and degradation of PMID:32690699
- VID28 (glucose-induced degradation complex subunit VID28): null, systematic mutation set, specific defect in ER-phagy after rapamycin-induced starvation based on vacuolar transport and degra PMID:32690699
- VPS13 (membrane morphogenesis protein VPS13): null, classical genetics, specific role in cortical ER-phagy after rapamycin-induced starvation based on defects in the vacuol PMID:32690699; null, systematic mutation set, specific defect in ER-phagy after rapamycin-induced starvation based on vacuolar transport and degra PMID:32690699
- VPS16 (tethering complex subunit VPS16): null, systematic mutation set, defect in ER-phagy after rapamycin-induced starvation based on vacuolar transport and degradation of PMID:32690699
- VPS30 (beclin 1): null, systematic mutation set, defect in ER-phagy after rapamycin-induced starvation based on vacuolar transport and degradation of PMID:32690699
- VPS34 (phosphatidylinositol 3-kinase VPS34): null, systematic mutation set, defect in ER-phagy after rapamycin-induced starvation based on vacuolar transport and degradation of PMID:32690699
- VPS35 (retromer subunit VPS35): null, systematic mutation set, defect in ER-phagy after rapamycin-induced starvation based on vacuolar transport and degradation of PMID:32690699
- VPS38 (Vps38p): null, classical genetics, specific role in cortical ER-phagy after rapamycin-induced starvation based on defects in the vacuol PMID:32690699; null, systematic mutation set, specific defect in ER-phagy after rapamycin-induced starvation based on vacuolar transport and degra PMID:32690699
- VPS4 (AAA family ATPase VPS4): null, systematic mutation set, defect in ER-phagy after rapamycin-induced starvation based on vacuolar transport and degradation of PMID:32690699
- VPS5 (sorting nexin 1): null, systematic mutation set, defect in ER-phagy after rapamycin-induced starvation based on vacuolar transport and degradation of PMID:32690699
- VPS8 (CORVET complex membrane-binding subunit VPS8): null, systematic mutation set, defect in ER-phagy after rapamycin-induced starvation based on vacuolar transport and degradation of PMID:32690699
- YPT6 (Rab family GTPase YPT6): null, systematic mutation set, defect in ER-phagy after rapamycin-induced starvation based on vacuolar transport and degradation of PMID:32690699
- YPT7 (Rab family GTPase YPT7): null, systematic mutation set, defect in ER-phagy after rapamycin-induced starvation based on vacuolar transport and degradation of PMID:32690699

Phenotype: reticulophagy: decreased (sirolimus)
Parent terms: is a reticulophagy: decreased
